# positive regulation of luteinizing hormone secretion

Organism: Gallus gallus
Source: Gene Ontology annotations
Aspect: biological process
Evidence codes: IDA direct assay; IEP expression pattern; IMP mutant phenotype

Any process that activates or increases the frequency, rate or extent of the regulated release of luteinizing hormone.

Genes annotated directly (4):
- FSHR (follicle stimulating hormone receptor): involved in, IEP PMID:15269104
- GNRH1 (gonadotropin releasing hormone 1): involved in, IMP PMID:1564423; IDA PMID:7772235
- LEP (leptin): involved in, IDA (happens during response to starvation) PMID:14748693; IDA PMID:16303278
- TGFB1 (transforming growth factor beta 1): involved in, IEP PMID:15269104

Identifier: GO:0033686
Synonyms: up regulation of luteinizing hormone secretion; up-regulation of luteinizing hormone secretion; upregulation of luteinizing hormone secretion
Parent terms: is a positive regulation of gonadotropin secretion; is a regulation of luteinizing hormone secretion
Regulates: positively regulates luteinizing hormone secretion
